Organism: Rattus norvegicus
Source: Rat Genome Database disease ontology annotations
Evidence codes: ISO sequence orthology

Genes annotated directly (4):
- Hba-a2 (hemoglobin alpha, adult chain 2): ISO from ClinVar PMID:11410420
- Hbb-b1: ISO from ClinVar PMID:11186258
- Ins2 (insulin 2): ISO PMID:12589110
- Pon1 (paraoxonase 1): ISO PMID:17617032

Disease: beta-thalassemia major
A beta thalassemia that is characterized by severe anemia and enlarged liver and spleen before 2 years of age.
Identifier: DOID:0080771
Synonyms: beta+ thalassemia, silent allele; beta-E-thalassemia; beta-Knossos-thalassemia; beta-plus-thalassemia; Beta-Showa-Yakushiji Thalassemia; beta-thal/Hb E
Parent terms: is a autosomal recessive disease; is a beta thalassemia
